Organism: Homo sapiens
Source: Human Phenotype Ontology gene annotations

Genes with this phenotype in their diseases (1):
- BMPR2 (bone morphogenetic protein receptor type 2): pulmonary hypertension, primary, 1 (OMIM:178600)

Phenotype: Arterial intimal fibrosis
Formation of excess fibrous connective tissue in the tunica intima (innermost layer) of arteries.
Identifier: HP:0011353
Parent terms: is a Abnormal systemic arterial morphology
